# TAF1

Organism: Homo sapiens
Source: miEAA, NPInter mature

microRNAs (44):
hsa-miR-101-3p, hsa-miR-103a-2-5p, hsa-miR-1251-5p, hsa-miR-1272, hsa-miR-1322, hsa-miR-138-2-3p, hsa-miR-19a-3p, hsa-miR-19b-1-5p, hsa-miR-19b-2-5p, hsa-miR-2052, hsa-miR-211-5p, hsa-miR-25-3p, hsa-miR-27a-3p, hsa-miR-27b-3p, hsa-miR-302c-3p, hsa-miR-3116, hsa-miR-3126-3p, hsa-miR-3128, hsa-miR-3143, hsa-miR-3145-3p, hsa-miR-32-3p, hsa-miR-342-3p, hsa-miR-34a-3p, hsa-miR-363-3p, hsa-miR-367-3p,
hsa-miR-378a-3p, hsa-miR-378b, hsa-miR-378c, hsa-miR-378d, hsa-miR-378e, hsa-miR-378f, hsa-miR-378h, hsa-miR-378i, hsa-miR-422a, hsa-miR-4268, hsa-miR-4279, hsa-miR-4307, hsa-miR-4325, hsa-miR-517-5p, hsa-miR-664a-3p, hsa-miR-7-2-3p, hsa-miR-708-3p, hsa-miR-92a-1-5p, hsa-miR-92b-3p
